Gene set: CAOV3
Species: Homo sapiens
Database: Harmonizome dataset DepMap CRISPR Gene Dependency
Link: https://depmap.org/portal/cell_line/ACH-000713
Set type: cell line
Association: gene-cell line associations by sensitivity of cell line to gene knockdown
Measurement: relative cell proliferation

Genes (420):
GHRHR, KCNJ6, ENAM, WIPF3, AMN1, COL9A1, CLDN14, CILK1, INHBA, KCNE1, ETFBKMT, SPMIP7, DEFB116, GCK, ZNF319, GJA8, TCP10L, WFDC8, CELF3, CGA, FAM135A, KCNS1, DBNL, GHSR, GJB7,
CRYGS, GCM1, PGAM2, SYT6, HCK, AGBL2, MMP15, MCFD2, GPSM2, KHDC3L, NANS, PDE1C, KHDC1L, ADCYAP1R1, RBPJL, WFDC10B, KDELR1, DOK2, WDCP, SLC26A1, S100A3, SELENBP1, RIMS4, AEBP1, HECW1,
HGFAC, CETP, PITPNB, RCAN1, EPPIN, WFDC5, HUNK, PRSS35, ITGAM, ECM1, RIIAD1, SYT7, TMEM8B, LINGO4, NGF, PKD1L1, C14orf93, OR13J1, CXCL5, KCNN3, PRPH2, EFS, OGG1, MRAP, POLN,
CD101, DDX43, HMOX2, GRB10, CXCL17, DEFB115, TMEM61, TM9SF4, SERINC3, NPSR1, CLCN2, LGSN, STX1B, FBXO9, C1QTNF3, LCE6A, FBXO10, SQSTM1, OR2S2, GPR17, GSTA3, CCL17, RRAGD, IL17RE, TPST1,
CUL4B, GLI3, LRRIQ4, ZAP70, NPR1, POM121L12, WFDC12, KLF7, VAC14, IL21R, MDGA1, SCGB1A1, HOMER2, SPMIP9, DENND2C, CD5, PIAS3, KIF3B, RIMKLB, TPK1, PRSS54, FOXS1, TCHHL1, SPMIP8, HIPK4,
SLC17A5, IL25, RIMS3, ACTA1, SMYD1, CRHR2, ARL9, KHNYN, SIM2, CHST8, GRK7, HAO2, TBX6, ITGAD, ARHGAP25, ADA, IL1R2, NPR2, ALKBH8, ATP2B2, EEPD1, STAP1, GNRHR, MTURN, SLPI,
PROK1, OR4C3, AQP10, TPMT, OR10G2, KCNE2, BNIPL, ANG, KCND3, TMEM150C, BIN3, RTP1, SEMA5B, CREBBP, AMPH, CCL26, ADRA2B, SLC45A2, CLDN19, TNIP2, LAT, ASXL1, SLC35G3, KIF21B, GNPNAT1,
EPCIP, GSAP, POLR3GL, FBXL7, SDC4, TIPE2, SUGCT, HMGN3, ANKRD6, CFAP263, GC, HTR3D, CYP4F2, TPM4, RAB3IL1, PRSS38, PGLYRP3, FXYD3, ADCY5, GGCT, APEX2, H3-5, DCST1, MYL7, OAS1,
RAB3B, MATCAP2, EID2B, OR4K13, WFDC10A, MAPT, CORO7, RSPO1, PHKG1, ALDH3A1, MRAP2, SPATA18, LYSMD1, IL10RB, PCDH12, LGI4, RGS14, BMP15, FEM1A, DLG3, PDZK1, ARHGAP33, CFAP57, MTTP, SENP8,
FOLH1, UBE2D4, TTPAL, TM9SF1, CASQ2, TAFA3, RAPSN, MYH7, SEMA6C, CMTM5, SLC7A14, STX1A, NDRG2, RPRM, SLC22A11, ROGDI, RESF1, S100A2, PDZK1IP1, NSD2, ID1, SCUBE2, DPPA5, FFAR2, MRGPRF,
FAM13A, PHF21B, DUSP29, NMNAT3, ADGRB3, WFDC11, ADCY4, WDR88, ZNRF2, FOXN1, SLC9B2, BBS9, NME8, STEAP4, SLC22A12, F2, MROH7, PHF3, SH3BP2, NRXN2, SLC22A25, DCUN1D3, APBA1, BEST4, S100A11,
TSPAN18, SPDYE4, OMP, CBR3, PROKR1, RAMP3, ANKH, RXFP2, P4HA3, TOMM34, PLEKHM3, UPK1A, COL19A1, ERLEC1, SLC7A9, CFAP299, GNE, KCNK6, SFRP4, LYRM9, ABCA13, TMEM230, PLA2G4F, PRKD1, MMP14,
ITGA11, POFUT1, CALN1, IL3, USB1, TGM3, CCDC88B, POMGNT1, SIT1, JMJD7, TMEM175, PCOLCE2, LRRC31, JPH4, KLF17, DCAF11, TGIF1, C1orf54, CNGA3, SBK1, NHLH2, RNF212, SLC5A9, SEPTIN12, NAP1L5,
TRIM43, VPS37C, PLPP3, CIBAR2, PEBP4, VENTX, CFAP206, RASGRP4, LIMD1, KCNK15, HIVEP3, DIRAS3, ZBTB6, TMX1, RCVRN, CDHR2, NKAPL, LRRC30, KCNN4, MCOLN2, ZNF155, ST7L, SLC12A6, DGKQ, NUP210L,
POC1A, IQCF2, SHMT1, LRIG2, CSTPP1, ALDH1B1, ZNF771, C16orf54, TOM1, TMEM125, SMO, CGN, AGXT2, PI3, UNC13B, PRR9, SYT13, SPMAP2L, TP53I11, CCNB1IP1, CSNK2A2, TENT5C, SV2A, PRKCSH, TEX101,
RFX1, CMA1, KLHL31, SUN5, DAAM2, ANKRD66, ZNF385A, GAL3ST3, CPLX1, RAP1A, CPLANE1, CAND2, ZNF226, PALM3, DMRTA2, PRR15, DYNLT5, FOXG1, ATOSB, USP46, ZNF599, CHRNB2, KCNJ10, PRG3, TRAF2,
NGLY1, THBS3, EFNA4, SAMD14, MYO1G, CIDEC, HJV, MUTYH, PROC, CLN3, ATG2A, ATP2A1, CDCP2, ANKRD35, MRGPRX1, CCM2L, PHOSPHO1, EIF4A2, HTR1E, ELN
